Organism: Homo sapiens
Source: ChEA3 tissue library, colon
Content: genes co-expressed with the factor in samples of this tissue

Co-expressed genes (300):
AC007389.1, RBM4B, RP1-228P16.7, RP5-1099D15.1, FAM86B2, RP11-27I1.4, MS4A15, HNRNPA1P45, KRTAP4-1, BUD31P2, CTD-3214H19.12, PPIAP21, H2AZP5, RPL31P50, RP4-785G19.2, RPSAP32, AC013404.1, RP4-631H13.5, RP11-61F5.1, RP11-83M16.1, RBMXP1, TUBAP4, AC069154.4, RP1-169I5.4, RPS4XP23,
AC004069.1, SLC25A5P9, PRR13P7, TPT1P14, RP1-107N3.2, ZNF679, RPS6P7, RP11-114F3.2, RP11-444B24.2, RP11-96J19.1, RP11-371E8.2, RP11-407P15.2, RP11-188I24.1, CTC-559E9.9, RP11-339A11.1, DSTNP4, RP11-157L10.1, AC073135.2, H2AC2P, RP11-44N12.4, HMGN2P23, RP5-1097F14.1, HIGD1AP14, CTD-2302E22.1, RPL7AP38,
RP11-123J14.1, EIF1P2, BDP1P, H2AZP3, RP4-612C19.1, RP11-10F11.2, RP11-328J14.2, CYCSP4, EEF1GP7, RP11-305L7.5, LAMTOR5P1, COX6CP16, RP11-4M23.4, RP11-655B23.1, CTD-2315A10.1, AC007016.3, RP11-71H17.1, RPL7P22, CTAGE13P, CYCSP1, TPRKBP1, KRT17P8, RP13-383K5.4, RP11-618I10.4, HMGN2P32,
AC007386.3, ATF4P3, AC008427.2, IGLV7-35, BRIX1P1, RP5-1107A17.2, RPS20P24, CTC-209L16.1, CTB-47B11.1, RPS7P6, HLA-T, NDUFB4P12, PSMA2P2, RPL21P119, SDR16C6P, CTD-2235C13.1, PRR13P2, RPS27AP1, RPL23AP51, AC104978.1, CTAGE1, RP11-173A6.2, RP11-752P2.2, RP11-496H15.2, RPS15AP5,
RP11-85G20.1, TMEM61, RPL18AP16, AC096775.2, RPL31P61, CTD-2267D19.4, RP11-114F3.5, RPL36P16, ST13P15, HMGN2P24, GDI2P1, TVP23CP2, GLUD1P3, PRSS3P1, SELENOWP1, CYCSP39, DBF4P1, KCNJ5-AS1, AL590762.6, RP11-126F18.2, P2RY4, RPL23AP49, AC107983.4, SDHDP2, PTMAP3,
AP000721.4, RP11-690D19.1, SLC7A10, RP11-256G5.1, CENPN, RPL6P25, SEC13P1, SNRPCP4, RPL13AP7, PPIHP1, RPL23AP17, RPL23AP22, TRBV5-5, RP11-63P12.2, GABRR1, HNRNPA1P57, TECRP2, RP11-165N19.2, RPS15AP17, DSTNP5, RPL35AP31, RPL7P17, RPL5P35, RP11-118D22.3, HNRNPA1P74,
RPL23AP85, RPL29P22, RPS27P20, GAPDHP24, RP4-570O12.2, AC104076.2, AC013429.4, RP11-416L21.2, RPL30P14, RPS4XP20, RPL21P28, HNRNPA1P20, RP11-7G12.1, RP11-766H1.1, RP11-686G8.1, PRDX1P1, RPL34P1, RPL23AP16, NDUFB10P1, HMGN2P31, PRDX3P2, RP11-621K7.1, CD24P4, RP11-545M17.3, GPR158,
CTD-3131K8.1, RPL23AP24, RP11-480N24.4, NINJ2, ST7, CTD-2515H24.1, RP11-545M17.2, UCHL3, AP000925.2, BCRP2, RPL7P54, CENPP, RP13-926M18.1, RP11-546B8.1, RPL23AP28, IFITM9P, RP11-6C10.1, RP11-291L19.1, RPLP2P1, LRRC74BNL, VDAC3P1, DPP3P2, FAM86C1P, TRAV13-1, H2AZP1,
PPIAP19, GS1-21A4.2, SNRPEP2, RP1-273G13.2, RP11-57C13.5, GSTP1P1, RP11-24H1.1, HNRNPA1P34, RP11-433O3.1, NDUFB4P2, RPS27P15, RTN3P1, RPL23AP74, RP11-190G13.4, RP11-159H22.1, RPL7P57, UQCRC2P1, RPS8P10, NME2P1, RP11-613F7.1, ZBTB9, RPS15AP40, RPL23AP65, AC018463.5, RPS3P7,
RPL23AP35, RPL17P2, ATP5MFP6, IGHV3OR16-11, RP11-347C18.1, PHB1P3, RP11-137N23.1, RPL12P17, RP11-274B21.12, ACTN3, GPR21, BCAS2P2, SKIC8, TIMM17BP1, RPS10P5, PKD2L1, ATP5MC1P5, EIF4EP2, RPL7P39, RPL23AP2, LDHAP5, RPL21P116, RP1-182O16.2, RP11-216N21.2, HNRNPA1P62,
DYNLL1P1, PPIAL4F, OSTCP4, RP11-30K9.7, AC005017.2, SGO1, RP11-403P14.1, RP11-477G18.1, HARBI1, GAPDHP29, AC005019.2, RP11-494K3.2, RP11-79E3.1, RP5-1147A1.1, PRELID3BP7, AC010522.1, AC079922.2, GAPDHP33, MYL6P1, FAM86C2P, PPIAP1, RPL23AP46, RP11-193H5.7, SNRPD2P1, RP11-533F5.2,
RPL7P7, RPL23AP34, RPL36AP21, RP11-77K12.5, DSN1, RPL36AP51, ZNF816-ZNF321P, RP11-472I20.5, AC021016.7, EIPR1, THRAP3P1, RPL37P2, RP4-799P18.5, UBA52P7, PPIAP2, RPS18P1, PEBP1P2, ASS1P6, RPL21P8, PCBP2P1, HNRNPA1P46, TRBV5-4, EIF4A1P2, OSTCP2, LINC00674

Transcription factor: ISL1 (ISL LIM homeobox 1)
